Relations of Homo sapiens TPRG1 in curated interaction databases, through Pathway Commons

TPRG1 interacts with APOC1 (IntAct/BioGRID) [PMID 32296183]; APOC2 (BioGRID) [PMID 32296183]; APOC4 (IntAct/BioGRID) [PMID 32296183]; AQP6 (IntAct/BioGRID) [PMID 32296183]; CCR1 (BioGRID) [PMID 33961781]; CGRRF1 (IntAct/BioGRID) [PMID 32296183]; CIDEB (IntAct/BioGRID) [PMID 32296183]; EBAG9 (IntAct/BioGRID) [PMID 32296183]; FCER1G (BioGRID) [PMID 32296183]; HSD17B11 (IntAct/BioGRID) [PMID 32296183]; HSD17B13 (IntAct/BioGRID) [PMID 32296183]; MFSD14B (IntAct/BioGRID) [PMID 32296183]; OR2A4 (BioGRID) [PMID 33961781]; REEP4 (IntAct/BioGRID) [PMID 32296183]; RETREG3 (IntAct/BioGRID) [PMID 32296183]; RHBDD2 (IntAct/BioGRID) [PMID 32296183]; SCN3B (IntAct/BioGRID) [PMID 32296183]; SLC10A6 (IntAct/BioGRID) [PMID 32296183]; SLC35C2 (IntAct/BioGRID) [PMID 32296183]; STX17 (BioGRID) [PMID 33961781]; TMEM120A (IntAct/BioGRID) [PMID 32296183]; TMX2 (IntAct/BioGRID) [PMID 32296183].